HOXA3 (homeobox A3)
Homo sapiens, ChEA3 tissue library, heart

Content: genes co-expressed with the factor in samples of this tissue

Co-expressed genes (300):
HOXA4 ARHGEF38 UGT2A3 CDH9 UGT2B7 RP11-834C11.7 BLNK HOXA6 HOXA7 AQP2 ACMSD SRP54-AS1 SLITRK5 DPYS CD99P1 LA16C-60H5.7 FXYD2 CTD-2666L21.1 RP3-454G6.2 RNASE7 ENO4 NBEAP3 FOXD2 RP1-302G2.5 BCAS1
TRGV3 KRT5 MS4A15 BPI YTHDF3 AC005752.10 HCAR3 PLGLB2 MGAM2 MRPL35P3 PCBP2P1 AC009120.3 FAM3D OR2A1 MISFA AC016582.2 MKRN3 TEX21P OR7E126P DNAAF4 DRC11L DMBT1 GLUD1P2 INHCAP DEFB109B
RP11-1223D19.2 TMEM238L CYP4F2 DEFB109D KRT4 KRT13 MUC5B AC000095.12 RP11-495P10.10 ZNF705A FAM91A3P PPIEL PRSS51 FAM238A RP11-885B4.2 BMS1P21 RP11-23J9.6 ZNF883 C20orf204 CFAP47 ANKRD18DP RP11-551L14.8 NKAPP1 RP11-84A14.6 LY6D
RNASE3 ALG1L2 MRPS31P4 RP11-403I13.4 ACKR5 RP11-262H14.11 BMS1P22 ALDH3B2 PKD1L3 MT1DP F11 IL36RN SUGT1P3 CT62 KRT6C RP4-614O4.11 NR2E3 XX-FW81066F1.2 WEE2 FTCDNL1 TRGV1 FAM25A STRIP1 AC130709.1 HCG27
CTD-2285G11.1 PPP1R42 AC093642.5 CCDC192 RP11-795F19.5 UGT1A6 PPP1R2P1 SCEL AC131097.4 SNX18P26 PFN1P3 SAA4 CEP164P1 HCG22 NPM1P23 OR5BK1P OFD1P6Y CTC-295J13.3 CCDC196 PGBD4P3 RP11-382B18.5 SAA2-SAA4 SEPTIN14P19 NUPR2 DPPA2P4
TRPM5 C3orf86P C4BPA KRT6A RP11-343C2.7 SYNJ2BP-COX16 RP11-343C2.9 SLC25A24P1 BCORP1 TRGV2 TRIM26BP FAM187B2P MUC22 RP11-353N4.5 RBBP4P2 RP3-465N24.5 OR52H2P SPDYE18 RPSAP41 LGALS17A TAT RP11-204M4.2 DGCR5 CTD-2547E10.6 RPS21P4
AC144568.4 GOLGA8M AC018735.1 AC010642.2 CCDC179 HSFY2 ZP3RP CDR1 RP3-511B24.5 SCGB1A1 PARP4P3 CALHM6 RP11-6L6.2 AC090958.5 SFTA3 UBXN8 HNRNPA1P7 RP11-1221G12.2 RP11-403P17.5 RNF186 OR6U2P BMS1P4 SMIM2 ANOS2P RP11-131M6.1
RP11-475I24.9 TMED6 AP002884.2 ZNF729 MIPEPP3 ANKRD20A7P FAM25BP XXBAC-BPG181B23.6 PDZK1P1 C3orf85 HMGB1P35 BMS1P3 ERLEC1P1 RP5-937E21.8 GNRHR GPR79P SRD5A2 PTP4A1P6 ENPP7P4 SIGLEC22P ADAM20P1 RP11-73B2.6 ZNF839P1 RP11-213G2.1 TMED11P
RP11-211N8.3 RP11-141C7.5 RP4-803A2.2 TEX12 OR8T1P LRCOL1 RPL23AP34 AP005242.1 RP11-6B6.3 SMURF2P1 ACSM4 CTD-2313N18.7 VPS11 RAET1G TP53TG3 TSGA13 Z97634.3 NUS1P2 SIGLEC6 ZNF512 RP11-403I13.9 CH17-385C13.2 RP11-346J10.2 RP11-506K19.1 CH17-478G19.2
OR4N2 GCSHP3 BP-2171C21.2 RP11-295P9.13 ZBTB32 KLRA1P RP11-96L14.7 RP11-690I21.3 GHRL RP11-1036E20.7 RP11-206L10.8 ULK4P2 RP11-17M15.2 ALDH3A1 ACSM5P1 ZBTB45P1 KCNE2 MEI4 TMEM61 ULK4P1 RP11-69H7.2 HNRNPCP2 IMPA1P1 AC007389.1 AGAP10P
HOXB7 NYAP2 LINC00674 IGKJ1 RP11-50E11.2 TRDC IQCH AC092835.2 RP11-506B6.7 PFN1P4 RP11-274B21.13 LA16C-306E5.2 RP11-369J21.13 RP11-145E5.5 RPL23AP53 RPL23AP51 TZMP1 TRGV5 AKR1C8 RASA4DP SPTLC1P1 NUP210P3 IGKJ2 RNASE2 ERICH6
RP11-605P22.1 KRT6B EEF1DP7 AC138028.1 LYPD8 AC018804.6 ACOT6 PZP2P DUXAP8 ATE1OSP EEF1DP2 RP11-407P15.1 ZNF518A PFN1P6 AC002429.5 ANKRD20A11P ATP2C2 PIGBOS1 SCAMP1 RP11-141C7.2 LGALS9C RPL23AP87 RP11-472I20.5 ESRRAP2 CATSPERZ
